microRNA set: neurotransmitter biosynthetic process (GO:0042136)
Species: Mus musculus
Database: miEAA, GO Annotations indirect mature

microRNAs (34):
mmu-miR-302a-3p, mmu-miR-150-5p, mmu-miR-129-1-3p, mmu-miR-105, mmu-miR-181c-5p, mmu-miR-329-3p, mmu-miR-5127, mmu-miR-129-2-3p, mmu-miR-3087-3p, mmu-miR-181b-5p, mmu-let-7b-5p, mmu-miR-337-5p, mmu-miR-302d-3p, mmu-miR-340-5p, mmu-miR-3110-5p, mmu-miR-466q, mmu-miR-294-3p, mmu-miR-3470a, mmu-miR-362-5p, mmu-miR-362-3p, mmu-miR-377-3p, mmu-miR-129-5p, mmu-miR-5125, mmu-miR-3064-5p, mmu-miR-1896,
mmu-miR-181a-5p, mmu-miR-3085-3p, mmu-miR-30e-5p, mmu-miR-302b-3p, mmu-miR-295-3p, mmu-miR-149-5p, mmu-miR-291a-3p, mmu-miR-342-3p, mmu-miR-181d-5p
